negative regulation of cell junction assembly
Homo sapiens, Harmonizome dataset GO Biological Process Annotations 2025

Any process that stops, prevents or reduces the frequency, rate or extent of cell junction assembly. (Gene Ontology, GO_1901889)

Link: http://amigo.geneontology.org/amigo/term/GO:1901889
Set type: biological process
Association: gene-biological process associations from curated gene annotations
Measurement: association by literature curation

Genes (24):
ACE, ACVRL1, APOD, ARHGAP6, CLASP2, CORO1C, DLC1, DMTN, DUSP22, FAM107A, IKBKB, IL1B, ITGB1BP1, PHLDB2, PTEN, RCC2, ROBO2, ROCK1, ROCK2, SLIT3, SRC, THBS1, TLR2, TNF
